Organism: Homo sapiens
Source: miEAA, NPInter mature

microRNAs (8):
- hsa-miR-302a-3p
- hsa-miR-520e-3p
- hsa-miR-520d-5p
- hsa-miR-214-5p
- hsa-miR-106a-3p
- hsa-miR-520a-5p
- hsa-miR-373-3p
- hsa-miR-372-3p

microRNA set: RP3-508I15.18
